# spermatogenic failure 87

Organism: Xenopus tropicalis
Source: Alliance of Genome Resources disease annotations
Evidence codes: IEA electronic annotation

A spermatogenic failure characterized by total fertilization failure due to inability of mutant sperm to penetrate the zona pellucida that has material basis in homozygous mutation in the ACR gene on chromosome 22q13.33.

Associated genes (12):
- acr.2 (acrosin gene 2): implicated via orthology, IEA based on ACR (Hsa)
- acr.4 (acrosin gene 4): implicated via orthology, IEA based on ACR (Hsa)
- LOC100487305 (acrosin): implicated via orthology, IEA based on ACR (Hsa)
- LOC100487784 (acrosin): implicated via orthology, IEA based on ACR (Hsa)
- LOC100490933 (acrosin): implicated via orthology, IEA based on ACR (Hsa)
- LOC100497408 (acrosin): implicated via orthology, IEA based on ACR (Hsa)
- LOC101733280 (acrosin): implicated via orthology, IEA based on ACR (Hsa)
- LOC108647852 (acrosin): implicated via orthology, IEA based on ACR (Hsa)
- LOC116411577 (acrosin-like): implicated via orthology, IEA based on ACR (Hsa)
- LOC116411715 (acrosin-like): implicated via orthology, IEA based on ACR (Hsa)
- XB5723326 (novel trypsin family protein): implicated via orthology, IEA based on ACR (Hsa)
- XB5892359 (provisional ortholog of acrosin): implicated via orthology, IEA based on ACR (Hsa)

Identifier: DOID:0070586
Synonyms: SPGF87
Parent terms: is a autosomal recessive disease; is a spermatogenic failure
